Disease: congenital myopathy 5
Species: Rattus norvegicus
Database: Alliance of Genome Resources disease annotations
Description: A congenital myopathy that is characterized by the onset of muscle weakness in infancy manifest as neonatal hypotonia, delayed motor development, and often distal contractures and that has material basis in homozygous or compound heterozygous mutation in the gene encoding titin (TTN) on chromosome 2q31.
Identifier: DOID:0081341
Synonyms: CMYO5; CMYP5; Congenital Myopathy 5 with Cardiomyopathy; Early-Onset Myopathy with Fatal Cardiomyopathy; EOMFC; Salih Cmd
Parent terms: is a cardiomyopathy; is a autosomal recessive disease; is a congenital myopathy
Evidence codes: IEA electronic annotation

Associated genes (1):
- Ttn (titin): implicated via orthology, IEA based on TTN (Hsa)
